GO term: protein N-acetylglucosaminyltransferase complex
Species: Homo sapiens
Database: Gene Ontology annotations
Description: A protein complex capable of protein N-acetylglucosaminyltransferase activity, the addition of nucleotide-activated sugars onto the polypeptide according to reaction: UDP-N-acetyl-D-glucosamine + protein = UDP + 4-N-(N-acetyl-D-glucosaminyl)-protein. The complex has different compositions in different species: In mammals it is often a homotrimer, in bacteria a heterotetramer of 2 different subunits.
Identifier: GO:0017122
Synonyms: O-GlcNAc transferase complex; UDP-N-acetylglucosamine-peptide N-acetylglucosaminyltransferase
Parent terms: is a intracellular protein-containing complex; is a transferase complex
Aspect: cellular component
Evidence codes: IDA direct assay

Genes annotated directly (1):
- OGT (O-linked N-acetylglucosamine (GlcNAc) transferase): part of, IDA PMID:21240259
